Set: absent enteric neural crest cell
Species: Mus musculus (genes given as human orthologs)
Database: Harmonizome dataset MPO Gene-Phenotype Associations
Description: absence or loss of the neural crest cells that arise predominantly from the vagal region of the neural tube (vagal neural crest), adjacent to somites 1-7 and migrate rostro-caudally along the gastrointestinal tract to form two ganglionated plexuses of neurons and glial cells that comprise the enteric nervous system (ENS); a smaller proportion of ENCCs come from the sacral neural crest, caudal to somite 28, and migrate caudo-rostrally to colonize the distal gut (Mammalian Phenotype Ontology, MP_0013003)
Link: http://www.informatics.jax.org/searches/Phat.cgi?id=MP:0013003
Set type: phenotype
Association: gene-phenotype associations from phenotyping studies of knockout mice
Measurement: association by various assays depending on phenotype

Genes (1):
- RET (ret proto-oncogene)
